Organism: Bos taurus
Source: Gene Ontology annotations
Aspect: molecular function
Evidence codes: IBA biological aspect of ancestor

Genes annotated directly (1):
- CNRIP1: enables, IBA

GO term: type 1 cannabinoid receptor binding
Binding to a type 1 cannabinoid receptor.
Identifier: GO:0031718
Parent terms: is a cannabinoid receptor binding
